Organism: Homo sapiens
Source: ChEA3 tissue library, retina
Content: genes co-expressed with the factor in samples of this tissue

Co-expressed genes (300):
WWTR1, IFIH1, ELF1, SPPL2A, CTSB, KDSR, LAMP2, IL17RA, AC013461.1, DIAPH2, TGFBR3, MIA2, TOR1AIP1, SCPEP1, RAB13, MAGT1, ACVR1, SSPN, PTPN14, RIN2, SH3KBP1, PMP22, RNF135, RP11-641D5.1, C1RL,
BTN2A2, JHY, CD302, TGFBR2, DDR2, SETD7, IL10RB, ITGA6, SPTLC1, NMRK1, GINM1, TACC1, GSR, FRRS1, CTDSPL, CHST11, GNS, HSCB, LPP, PCYT1A, SLFN5, PARP9, SLC30A1, C1S, PLD1,
APOBEC3F, APP, SLC33A1, ANG, HSD17B4, PRRG1, CYBRD1, USP53, TMBIM1, LHFPL2, C6orf89, GOLM2, ITPR1, PRCP, PLSCR1, LAPTM4A, PDLIM5, BHLHE40, RETSAT, RP11-903H12.5, ADAMTSL5, SLC16A4, ITPRIPL2, VPS26C, P4HA2,
FZD4, DTX3L, TNFAIP8, CRYBG1, CMBL, TMED10, PIR, ATP6V0E1, STAT3, CAST, ASCC2, GMPR, HFE, TRIM16L, ZNF600, AP3B1, AHR, PARN, EFEMP1, SRPRA, C1R, PGPEP1, LATS2, BTN3A3, REEP3,
ITM2B, BCL3, NPC1, LEPROT, CD82, ADIPOR2, GM2A, SDCBP, SAV1, MBP, HPS3, PHKA1, SMAD3, S100A11, ANXA5, TRIM56, RAB29, ARFGEF2, FAM110C, GID4, SLC7A11, SPATA12, TPST2, WASF2, PRKCD,
RBM43, STT3A, TRPM7, TTC23, GNG11, TRIM63, SLC35E1, B2M, PSAP, ENDOD1, GJA1, CD164, IFI35, CREB3L2, RAB27A, DNAJC3, TBC1D1, HIBADH, FGFR2, VAMP3, NR3C1, RP11-598P20.5, ITPRID2, CHPT1, SH3BGRL,
ANXA4, TMCC3, NIBAN1, SLC22A5, MET, ITSN2, PLEKHA2, TRIM38, SWAP70, CHP1, HEXB, ITGAV, UACA, TLR3, ZHX3, FUCA2, SLCO3A1, SNAP29, ABCC1, MFSD1, STAP2, ARHGEF6, LEPR, TMEM144, HMGCL,
TIPARP, SLC12A4, ALDH3A2, DSG2, SEMA3C, SGK3, SP110, TMCO4, SERTAD3, CILP2, ZNF468, DNAI3, LIMD1, TTC7A, STOM, FKBP14, COPB2, EHHADH, DPYD, XBP1, ACAT1, NPFFR1, IRF9, SDC4, HEBP1,
NECAB1, TNFRSF10B, TAB2, GLTP, LCTL, MGST1, USP25, BTN3A1, TFPI2, LAMA3, SIX4, SNAP23, TRIM5, KCTD21, TBC1D2B, NOTCH2, SLC50A1, UTRN, MAP3K15, GPR157, CPQ, SASH1, MAN2B2, RBM47, MRPS6,
ZNF860, OSTF1, RAB21, LYN, HLA-E, LURAP1, SH3BGRL3, SLC25A30, SEC63, HERPUD1, ZCWPW2, TRIM16, CMPK1, FLVCR2, OSTM1, KLHL36, GALNT6, SLC5A3, C1QTNF1, RBMS1, MCFD2, HYCC1, AIFM2, NUCB2, PPP1R3B,
MYO1D, SNTB1, ZC3HAV1, CD99, IFITM3, SDC2, F11R, TMEM268, SPATS2L, WDFY1, NT5DC3, CTSL, MOCS1, PHLDB3, VTI1B, CCDC160, MYO10, TMEM140, DNM2, STX4, DUSP7, ACO1, ETS1, DMKN, PID1,
KIF1C, CASP4, EXPH5, FGFR1, TC2N, H6PD, ARHGEF37, MITF, NTN1, SH3BP1, ADTRP, SUCLG2, NMNAT1, ETS2, LRIG3, IRF2, CTNNAL1, SLC9A9, SNED1, PPM1M, SLC41A2, LRRC1, LPCAT3, SLC30A7, B4GALT1

Transcription factor: NFE2L2 (NFE2 like bZIP transcription factor 2)
